NRF1 (Homo sapiens): relations recorded in curated interaction databases

NRF1 interacts with AGR2 (IntAct/BioGRID) [PMID 32296183]; ALOX5AP (BIND) [PMID 15525513]; APBB2 (IntAct) [PMID 32814053]; ASF1A (BioGRID) [PMID 23602572]; BBS2 (IntAct/BioGRID) [PMID 32296183]; BCCIP (BIND) [PMID 15525513]; BICRAL (IntAct/BioGRID) [PMID 32296183]; BRWD1 (IntAct/BioGRID) [PMID 32296183]; BTRC (BIND) [PMID 15525513]; C10orf55 (IntAct/BioGRID) [PMID 32296183]; C3orf36 (IntAct/BioGRID) [PMID 32296183]; CCND1 (IntAct/DIP) [PMID 16864783]; CDK1 (BIND) [PMID 15525513]; CEBPB (BioGRID) [PMID 15308669]; CKMT2 (IntAct/BioGRID) [PMID 32296183]; CLN5 (BIND) [PMID 15525513]; COL10A1 (IntAct/BioGRID) [PMID 32296183]; CSNK2A1 (BioGRID) [PMID 23816881]; CSNK2B (IntAct/BioGRID) [PMID 23816881, 32296183]; DDX3Y (BIND) [PMID 15525513]; DYNLL1 (IntAct/BioGRID/HPRD) [PMID 11069771, 27173435]; DYNLL2 (IntAct/BioGRID) [PMID 27173435]; EGR2 (BIND) [PMID 15525513]; ESM1 (IntAct/BioGRID) [PMID 32296183]; F7 (BIND) [PMID 15525513].
NRF1 interacts with FAS (BIND) [PMID 15525513]; FHL2 (IntAct/BioGRID) [PMID 25416956, 32296183, 33961781]; FMR1 (IntAct) [PMID 31413325]; FOXJ2 (IntAct/BioGRID) [PMID 25609649]; FOXK2 (IntAct/BioGRID) [PMID 25609649]; FOXP3 (IntAct/BioGRID) [PMID 25609649]; FZD8 (BIND) [PMID 15525513]; GRID1 (BIND) [PMID 15525513]; HHIPL1 (IntAct/BioGRID) [PMID 32296183]; HIRA (BioGRID) [PMID 23602572]; HIVEP1 (BioGRID) [PMID 32296183]; HNRNPH1 (BioGRID) [PMID 26760575]; HNRNPL (BioGRID) [PMID 28611215]; HPSE2 (BIND) [PMID 15525513]; HS6ST3 (BIND) [PMID 15525513]; ING1 (BIND) [PMID 15525513]; INTS3 (BioGRID) [PMID 35831314]; JMJD1C (BIND) [PMID 15525513]; KATNAL1 (BIND) [PMID 15525513]; KHDC4 (IntAct/BioGRID) [PMID 32296183]; KLF15 (IntAct/BioGRID) [PMID 32296183]; KLF5 (BIND) [PMID 15525513]; KPNA5 (IntAct/BioGRID) [PMID 32296183]; KRT83 (IntAct/BioGRID) [PMID 32296183]; L3MBTL2 (IntAct/BioGRID) [PMID 32296183].
NRF1 interacts with L3MBTL3 (IntAct/BioGRID) [PMID 32296183]; LHX3 (IntAct/BioGRID) [PMID 32296183]; LHX4 (BioGRID) [PMID 26871637]; LHX6 (IntAct/BioGRID) [PMID 32296183]; LMO4 (IntAct/BioGRID) [PMID 32296183]; LMO7 (BIND) [PMID 15525513]; MAFF (BioGRID/HPRD) [PMID 12490281]; MCF2L (BIND) [PMID 15525513]; MINDY3 (BIND) [PMID 15525513]; MIR17HG (BIND) [PMID 15525513]; MKI67 (BIND/IntAct/BioGRID) [PMID 15525513, 26949251]; MVP (IntAct/BioGRID) [PMID 32296183]; MXI1 (BIND) [PMID 15525513]; MYCBP2 (BIND) [PMID 15525513]; MYH10 (BioGRID) [PMID 35831314]; NCOA4 (BIND) [PMID 15525513]; NDUFAB1 (IntAct/BioGRID) [PMID 32296183]; NFE2L1 (BioGRID) [PMID 33933455]; NFKB2 (BIND) [PMID 15525513]; NOC3L (BIND) [PMID 15525513]; PANX2 (IntAct/BioGRID) [PMID 32296183]; PARP1 (BioGRID) [PMID 19181665]; PCCA (BIND) [PMID 15525513]; PFKP (BIND) [PMID 15525513]; PIK3AP1 (BIND) [PMID 15525513].
NRF1 interacts with PLXDC1 (BioGRID) [PMID 21516116]; POGZ (IntAct/BioGRID) [PMID 25416956, 27107012, 32296183]; PPARGC1A (BioGRID/HPRD) [PMID 10412986, 11943463]; PPP2R2A (BioGRID) [PMID 35831314]; PPRC1 (BioGRID/HPRD) [PMID 11340167]; PRKCSH (BioGRID) [PMID 35831314]; PRP4K (BioGRID) [PMID 35831314]; PRR20C (BIND) [PMID 15525513]; PRR20E (BIND) [PMID 15525513]; RET (BIND) [PMID 15525513]; RFXAP (BIND) [PMID 15525513]; RUVBL2 (BioGRID) [PMID 35831314]; SIAH2 (BioGRID) [PMID 30833558]; SIRT7 (IntAct/DIP) [PMID 25792330]; SLC22A18AS (IntAct/BioGRID) [PMID 32296183]; SMARCC2 (BioGRID) [PMID 35831314]; SP2 (IntAct/BioGRID) [PMID 32296183]; SP4 (IntAct/BioGRID) [PMID 25416956, 32296183]; SPATA13 (BIND) [PMID 15525513]; SPMIP10 (IntAct/BioGRID) [PMID 32296183]; SPSB2 (IntAct/BioGRID) [PMID 32296183]; SRARP (IntAct/BioGRID) [PMID 32296183]; STK24 (BioGRID) [PMID 35831314]; TASOR2 (BIND) [PMID 15525513]; TCF7L2 (BIND) [PMID 15525513].
NRF1 interacts with TESMIN (IntAct/BioGRID) [PMID 32296183]; TGM2 (BioGRID) [PMID 35831314]; TM9SF3 (BIND) [PMID 15525513]; TOLLIP (IntAct/BioGRID) [PMID 32296183]; TOP3B (BioGRID) [PMID 35748872]; TRAF2 (IntAct/BioGRID) [PMID 25416956, 32296183]; TRIM13 (BIND) [PMID 15525513]; TRIM35 (IntAct/BioGRID) [PMID 32296183]; TRIM67 (BioGRID) [PMID 36215168]; UBN1 (BioGRID) [PMID 23602572]; USP7 (BioGRID) [PMID 33933455]; VEZF1 (IntAct/BioGRID) [PMID 32296183]; VIM (BIND) [PMID 15525513]; WDR59 (IntAct/BioGRID) [PMID 28514442, 33961781]; XPC (BioGRID) [PMID 35831314]; YPEL3 (BioGRID) [PMID 32296183]; ZBTB2 (BioGRID) [PMID 33301849]; ZMYM6 (IntAct/BioGRID) [PMID 32296183].